# minor groove of adenine-thymine-rich DNA binding

Organism: Homo sapiens
Source: Gene Ontology annotations
Aspect: molecular function
Evidence codes: IBA biological aspect of ancestor; IDA direct assay; IEA electronic annotation; IMP mutant phenotype; ISS sequence or structural similarity; NAS non-traceable author statement; TAS traceable author statement

Binding to a DNA structure formed by the minor groove of adenine-thymine-rich DNA regions. Examples of proteins having this function are AT-rich interaction domain (ARID)-containing proteins.

Genes annotated directly (9):
- H1-0 (H1.0 linker histone): enables, IEA
- HAND2 (heart and neural crest derivatives expressed 2): enables, IDA PMID:15486975
- HMGA1 (high mobility group AT-hook 1): enables, TAS PMID:10428834; TAS PMID:2505228; IDA PMID:9253416; ISS; 1 more
- HMGA2 (high mobility group AT-hook 2): enables, IDA PMID:14627817; IDA PMID:17078040; IDA PMID:17426251; IMP PMID:18832382; 3 more
- HNRNPD (heterogeneous nuclear ribonucleoprotein D): enables, IEA
- KMT2A (lysine methyltransferase 2A): enables, NAS PMID:1423624
- LIN54 (lin-54 DREAM MuvB core complex component): enables, IDA PMID:27465258
- MAPT (microtubule associated protein tau): enables, TAS (causally upstream of regulation of gene expression) PMID:28386764
- MEF2C (myocyte enhancer factor 2C): enables, IDA PMID:15486975

Identifier: GO:0003680
Synonyms: AT binding; AT DNA binding; AT-rich DNA binding
Parent terms: is a DNA secondary structure binding
